# obsolete epithelial cell migration involved in distal tubule morphogenesis

Organism: Danio rerio
Source: ZFIN single-gene phenotypes, by affected structure or process
Aspect: biological process

OBSOLETE. The orderly movement of epithelial cells within a renal tubule that contributes to distal tubule morphogenesis.

Genes whose perturbation gives this phenotype (2):
- nphp4 (nephronophthisis 4): (disrupted) zf106Tg + MO3-nphp4 + MO4-tp53 ZDB-PUB-110602-26
- pard6gb (par-6 family cell polarity regulator gamma b): (disrupted) zf106Tg + MO2-pard6gb + MO4-tp53 ZDB-PUB-110602-26

Identifier: GO:0072157
